Organism: Mus musculus
Source: miEAA, miRWalk GO mature

microRNAs (3):
- mmu-miR-199a-5p
- mmu-miR-30e-5p
- mmu-miR-758-3p

microRNA set: GO0036057 slit diaphragm
